Organism: Saccharomyces cerevisiae S288C
Source: Gene Ontology annotations
Aspect: biological process
Evidence codes: IBA biological aspect of ancestor; IEA electronic annotation

Genes annotated directly (2):
- DIC1 (Dic1p): involved in, IBA
- SFC1 (Sfc1p): involved in, IEA

GO term: succinate transmembrane transport
The process in which succinate is transported across a membrane.
Identifier: GO:0071422
Synonyms: succinate membrane transport; transmembrane succinate transport
Parent terms: is a succinate transport; is a carboxylic acid transmembrane transport
